hip
Homo sapiens, Harmonizome dataset TISSUES Text-mining Tissue Protein Expression Evidence Scores

The laterally projecting region of each side of the lower or posterior part of the mammalian trunk formed by the lateral parts of the pelvis and upper part of the femur together with the fleshy parts covering them. (BRENDA Tissue and Enzyme Source Ontology, BTO_0001457)

Set type: tissue
Association: protein-tissue associations from automated text-mining of biomedical literature
Measurement: association by text-mining

Genes (218):
RPL29 AMIGO2 REG3A PTGIR COL2A1 HSPBP1 IAPP REG1B NOTCH1 CRP PPT1 ST13 PHF20 COMP A1BG HIP1 NCOA1 LRR1 LAX1 SP9 HGD PHIP HADHB ARL2BP RAB11A
RUNX1T1 MRAP FAM3C MMP3 HIP1R CTXN1 WDFY2 FUS CILP2 PLEK2 PDIA3 MARS2 ACAN STEAP2 SCAND1 TRIM47 ANKLE1 ALPG ALPL ALPP UCHL5 WSB1 CCN6 HUNK GPC2
REG1A CANX FBN2 B2M AHSA1 CXXC1 NHERF4 GIPC2 PCDH8 PTH GPANK1 HADHA SEC61A1 DDB1 TAF15 F8 LMBR1 ASPSCR1 NDUFC2 FCMR B4GALT3 B4GALT2 BOK HLA-DPB1 ANKRD11
RAB4A PHB2 TNFRSF11B HSPA4 ASPN BMP2 LSM1 ZFYVE1 TAPBP WDR20 COL9A2 ADCY2 WDHD1 CIB1 MMP1 MMP13 HSPA8 PPID SMUG1 MMP17 TIMP1 SERPINC1 MMP15 TBCE CCDC34
CTSZ MMP2 COL6A1 SPAG7 SSB IMPACT PRKAR1A BGLAP MINK1 HTR1A MEFV KCNIP4 HFE LAMA2 COL6A3 HPCA SGTA GFER STIP1 IL1B CTSK CAT SEPTIN2 MGAM MMP8
HHAT GLI2 INS TNFRSF1B DFFB TCHH CAPN15 KIF1B SOD2 SLN CNTN3 PTCH2 ALDH2 RAB5A ELSPBP1 IFITM3 TNKS CBR1 MYDGF MMP9 SOST EWSR1 RNF112 MAP3K12 AVPR1A
SOCS3 PNN AVPR1B AP2B1 NCS1 MMP16 PTCH1 DNAJA1 MMP19 RAP1B PDZK1 CCN4 MB MED12 PLXNB1 GIPC1 HPSE IL6 ESR2 ADCYAP1 IBSP WNT2B TAC1 GDF5 OMD
LOXL2 SETD2 EPO ITGA1 PGRMC1 MECP2 STAT3 EED DKK1 F13A1 FKTN CD68 MMP20 PLG SRMS SETD1A NDUFB9 VCAN MON1A ADH4 OR10A4 BSG CACNA1B XPNPEP1 SRCIN1
NTRK1 IGKV1-17 MMP14 CLEC3B TTN VDR PER1 F2 PARK7 TIMP4 FBXW7 OPRK1 ADH1B HSF4 GHRHR LMX1B AGAP2 SIX3
